# osteogenesis imperfecta type 7

Organism: Homo sapiens
Source: GenCC gene-disease validity submissions

Genes (1):
- CRTAP (cartilage associated protein): strong (autosomal recessive, Ambry Genetics); strong (autosomal recessive, Labcorp Genetics (formerly Invitae)) PMID:17055431 PMID:17192541

Identifier: MONDO:0012536
